Organism: Homo sapiens
Source: miEAA, miRPathDB Reactome mature

microRNAs (6):
hsa-miR-550a-3p, hsa-miR-378a-3p, hsa-miR-16-5p, hsa-miR-200c-5p, hsa-miR-193b-3p, hsa-miR-92a-3p

microRNA set: AURKA Activation by TPX2
